GO term: microtubule organizing center
Species: Xenopus tropicalis
Database: Gene Ontology annotations
Description: An intracellular structure that can catalyze gamma-tubulin-dependent microtubule nucleation and that can anchor microtubules by interacting with their minus ends, plus ends or sides.
Identifier: GO:0005815
Synonyms: microtubule organising centre; MTOC
Parent terms: is a cellular anatomical structure; part of microtubule cytoskeleton
Child terms with annotated genes: gamma-tubulin complex (9); centrosome (256); centriole (94); katanin complex (1); interphase microtubule organizing center (2); ciliary basal body (71)
Aspect: cellular component
Further genes annotated only to more specific terms: 317
Evidence codes: IBA biological aspect of ancestor; IEA electronic annotation; ISS sequence or structural similarity

Genes annotated directly (1):
- eml4 (echinoderm microtubule associated protein like 4): located in, ISS; IEA

Genes annotated directly: located in, IEA (27):
actr1a, akap9, cdc14a, cdk5rap2, cep120, cep164, cep20, cep43, cetn2, cetn4, cibar1, cplane2, ift81, LOC101732615, LOC108648949, mzt1, nin, ninl, pcnt, pde4dip, ppp1cc, tubg1, tubgcp2, tubgcp3, tubgcp4,
tubgcp5, tubgcp6

Genes annotated directly: is active in, IBA (35):
- c2cd3 (C2 calcium-dependent domain containing 3)
- ccdc81 (coiled-coil domain containing 81)
- ccna1 (cyclin A1)
- ccna2 (cyclin A2)
- ccnb1 (cyclin B1)
- ccnb1.2 (cyclin B1 gene 2)
- ccnb2 (cyclin B2)
- ccnb5 (cyclin B5)
- ccnd1 (cyclin D1)
- ccndx (cyclin Dx)
- ccne1 (cyclin E1)
- ccne2 (cyclin E2)
- ccnf (cyclin F)
- ccnj (cyclin J)
- ccno (cyclin O)
- cep70 (centrosomal protein 70kDa)
- clasp1 (cytoplasmic linker associated protein 1)
- dcdc2 (doublecortin domain containing 2)
- dcdc2b (doublecortin domain containing 2B)
- haus3 (HAUS augmin like complex subunit 3 gene 1)
- ift38 (intraflagellar transport 38)
- ift46 (intraflagellar transport 46)
- ift57 (intraflagellar transport 57)
- KIAA0753 (KIAA0753)
- LOC100488859 (HAUS augmin-like complex subunit 3)
- mapre1 (microtubule associated protein RP/EB family member 1)
- mapre2 (microtubule associated protein RP/EB family member 2)
- mapre3 (microtubule associated protein RP/EB family member 3)
- pibf1 (progesterone immunomodulatory binding factor 1)
- rad51d (RAD51 paralog D)
- ripply2 (ripply transcriptional repressor 2)
- specc1 (sperm antigen with calponin homology and coiled-coil domains 1)
- stil (STIL, centriolar assembly protein)
- tpgs1 (tubulin polyglutamylase complex subunit 1)
- wrap73 (WD repeat containing, antisense to TP73)
